Organism: Mus musculus
Source: CellMarker 2.0
Tissue: Renal glomerulus
Condition: normal

Marker genes (2):
- Ehd3 (EH-domain containing 3): experiment (PMID 34968552)
- Pecam1 (platelet/endothelial cell adhesion molecule 1): experiment (PMID 34968552)

Cell type: Endothelial cell, Renal glomerulus
Cell Ontology: CL:0000115
Papers: Molecular insights into the early stage of glomerular injury in IgA nephropathy using single-cell RNA sequencing. Kidney international 2021 (PMID 34968552)
